microRNA set: L-aspartate transmembrane transport (GO:0070778)
Species: Mus musculus
Database: miEAA, GO Annotations indirect mature

microRNAs (4):
- mmu-miR-149-5p
- mmu-miR-26a-5p
- mmu-miR-340-5p
- mmu-miR-9-5p
